Niemann-Pick disease
Homo sapiens, Enrichr library Rare Diseases AutoRIF ARCHS4 Predictions

Set type: genes associated with a disease
Resource: https://amp.pharm.mssm.edu/geneshot/

Genes (200):
ABCD1, ABHD12, ABR, ACP2, ACP5, ACSL1, AMDHD2, AMPD3, ANXA11, AP1B1, APH1A, APLP2, APOC1, APOE, ARAP1, ARHGAP31, ARHGEF10L, ARHGEF11, ARHGEF2, ARL8A, ATRN, B4GALT5, BCL3, C1QA, C1QC,
C3AR1, CAPG, CCR1, CCR5, CCRL2, CD14, CD163, CD68, CD81, CEBPB, CHMP4B, CLCN7, CLPTM1, CMKLR1, CREG1, CSF1R, CTSA, CTSB, CTSD, CTSH, CTSL, CTSZ, CXCL16, CYBB, CYFIP1,
CYP27A1, EHD1, EMILIN2, ENG, FAM20C, FCGRT, FLII, FLVCR2, FOLR2, FPR3, FTH1, FTL, FUCA1, FURIN, GAA, GAK, GM2A, GNAI2, GNS, GPR84, GRINA, GRN, HEXB, HMOX1, HS1BP3,
ICAM1, IER3, IFI30, IFNGR2, IGF2R, IL13RA1, INF2, ISY1-RAB43, KIAA0930, LAMP1, LASP1, LGMN, LHFPL2, LILRB2, LILRB4, LRP1, MAFG, MAN2B1, MAPKAPK2, METRNL, MGAT1, MINK1, MMP14, MMP19, MMP9,
MOGS, MSC, MYO9B, NAGLU, NECTIN2, NFKB2, NINJ1, NPC2, NPL, NR1H3, NUCB1, OGFR, OSCAR, OSGIN1, P4HB, PACSIN2, PDXK, PFKFB3, PI4K2A, PIK3R5, PILRA, PKD2L1, PLA2G7, PLAUR, PLD3,
PLEKHM2, PLEKHO2, PLXNB2, PLXND1, PNPLA6, POR, PPARD, PPIF, PSAP, PXDC1, RAB20, RAB35, RAB5C, RAB7B, RAPGEF1, RASSF4, RELB, RNASE1, RNF19B, RNH1, RP11-295K3.1, RXRA, SBNO2, SDF4, SEC61A1,
SIGLEC1, SIGLEC9, SIRPA, SLC15A3, SLC16A3, SLC39A7, SLC49A3, SLC4A2, SLCO2B1, SPHK1, SPSB1, SQOR, SQSTM1, SRC, SRXN1, STAB1, STK40, TAOK2, TBC1D2, TCIRG1, TFE3, TGOLN2, TICAM1, TLN1, TMBIM1,
TMEM127, TMEM51, TMEM63B, TNFRSF1B, TNIP1, TNS3, TOM1, TPCN1, TPD52L2, TPP1, TREM2, TRIM25, TRIP10, TSPAN4, TTYH3, TYMP, UNC93B1, UPF1, USF2, VAC14, VSIG4, WDR1, WDR81, ZC3H12A, ZDHHC5
